# White-Sutton syndrome

Organism: Homo sapiens
Source: Rat Genome Database disease ontology annotations
Evidence codes: IAGP association of genotype and phenotype

An autosomal dominant intellectual developmental disorder that has material basis in an autosomal dominant mutation of the POGZ gene on chromosome 1q21.3.

Genes annotated directly (3):
- GLI2 (GLI family zinc finger 2): IAGP from ClinVar PMID:25741868
- GLI3 (GLI family zinc finger 3): IAGP from ClinVar PMID:25741868
- POGZ (pogo transposable element derived with ZNF domain): IAGP from ClinVar; IAGP from OMIM; IAGP from ClinVar PMID:24463507; 6 more

Identifier: DOID:0070067
Synonyms: autosomal dominant mental retardation 37; intellectual disability-microcephaly-strabismus-behavioral abnormalities syndrome; MRD37; POGZ-RELATED CONDITION; POGZ-related disorders; WHSUS
Parent terms: is a autosomal dominant intellectual developmental disorder; is a syndrome; is a Craniofacial Abnormalities
